MYT1L (myelin transcription factor 1 like)
Homo sapiens, ChEA3 tissue library, breast

Content: genes co-expressed with the factor in samples of this tissue

Co-expressed genes (300):
LRMDA, DLEU1, C17orf75, POU5F1B, HAMP, MSANTD1, RP11-307A17.2, RNASE10, ZNF665, VSIG1, CLXN, AMDHD1, PLA2G4C, CFAP97D1, TSSC2, ANKRD62, FOXL2NB, TCF23, RP11-382D8.5, RPL23AP87, CLUHP4, PLA2G2C, DNAH7, ZNF321P, TSLIG3C,
RP11-390M11.1, NMNAT1, MTND4P30, CTD-2568A17.1, AP006285.1, AP006285.2, SLCO1A2, ZNF556, USHBP1, FERRY3, C2orf81, NDE1P2, FAM221A, RP11-58E21.1, C2CD3, ST8SIA5, ATP1A4, ESRRAP2, SLC22A20P, CTC-281F24.3, ACBD7, PSG8, AC013467.1, PABIR3, RP11-809N15.3,
CCDC163, BBS5, IZUMO1, DRD5, SMIM31, C2orf92, CA14, STK31, AIPL1, DHODH, ZNF169, RAD51D, LAMB4, LMNTD1, NPAP1P3, ZNF490, PSTPIP1, CASP16P, IDO2, LYRM7, CELP, CTD-3088G3.8, XKR4, SLC26A8, MTO1,
ZNF791, BNIP3P37, ZNF383, TCEANC2, OTUD7A, GTF2IP7, PCDHGA6, ATCAY, CYP4F3, MOBP, MYOM3, FUT1, RP11-570L14.1, DACT3, DUX4L18, TAF8, HSCB, OR7D2, LRRC57, RP11-644F5.10, CCDC32, ZNF554, ZNF483, CA5A, RP4-701O16.5,
EFL1P1, FBXW10, RP11-567M21.3, SLC6A7, DAPK2, ADGRG2, PSMD10P2, SPACA9, DRAXIN, BNIP3P28, PATE4, RP11-231P20.6, RNASEL, DNAH3, NANOG, RP11-192I24.1, TBC1D3P2, OLA1P3, MOGAT3, AANAT, RP1-296G17.3, CD160, TIMM23B, IGHVII-30-43, OPRD1,
RP11-551L14.4, RP11-404K5.2, PSPN, MORN3, CEACAM22P, ZBTB8B, SCN3B, MTCO1P25, RP11-460B17.1, IGHVII-20-3, KIR3DX1, RP11-762H8.2, UTS2B, SLC36A2, RP3-431A14.4, DRD5P1, LCA5L, CATSPER2, RGS12, CFAP74, ZNF793, NPFFR1, MS4A10, AL354828.1, SPACA6,
PSAPL1, ABHD18, MOV10L1, HOPX, DUX4L19, KRT84, LRRN4CL, RP11-153I24.5, TANGO2, SEC14L6, RILPL2, KIF6, MCF2L2, C5AR2, ASB11, TSPAN10, ODAD1, GCNT3, ZDHHC24, LRTOMT, RPS6KA5, DIPK1C, CIROZ, GEMIN6, AS3MT,
NDST3, SAG, SLC5A5, PRND, RP11-308D16.2, AICDA, HYKK, OR4K4P, CH17-53B9.4, NAP1L6P, ZNF891, CYP3A5, ZNF716, UPB1, FBXO48, CDHR4, SLC35E3, RP11-14J7.7, FCHO1, KRT18P15, AC006499.5, PCDH11Y, RP11-169L17.3, RP11-111M22.2, CDH7,
TMEM130, SVOP, AKNAD1, LRRC34, FAAP24, KRT18P29, CYB5R5, WDR31, FLACC1, ZNF850, RP11-429P3.2, CCNB3P1, RPL23AP53, RP11-74M13.4, AC016712.1, AVP, RP11-586D19.1, ZNF253, ZNF835, AIRE, RAD9B, OR51C4P, SLC4A5, TYRO3, ZIM3,
CYP2C61P, PRKY, TMEM266, BCL2L14, RP11-745K9.2, RP11-339B9.1, UBXN2A, UBE2L5, CCDC42, HMHB1, CTD-2192J16.17, CTB-60E11.12, ZNF549, CT476828.21, CT476828.5, MRPS17P1, RP11-374I15.1, FCAR, KCTD19, TMEM169, FAM231C, NOS1, RP11-124D2.7, HINFP, ZNF674,
INSL6, LRRTM4, ZNF506, NHLH2, HAP1, DNAH9, PRKN, FAM90A13, SKOR1, AC009967.3, RPL35P9, KCNA7, VN1R7P, RP11-209M4.1, SERPINA13P, ZNF534, C20orf144, DCDC1, CCDC38, RANP7, AQP7P3, ZNF774, AL354828.2, DPP3P1, ZNF347,
RP11-485B17.9, RP5-1198O20.5, PRR23D1, RP11-208P4.1, CDX1, SLC7A14, TVP23BP1, RP11-192H23.4, SLC24A4, CIBAR1P2, SNAI1P1, FAM166AP9, RP11-455G16.1, OR51A9P, LILRA2, FRMPD1, RP4-659I19.1, BPIFC, PRR23D2, C10orf71, CSH2, RABAC1, UNC80, ZYG11AP1, KCNE1
